MNX1 (motor neuron and pancreas homeobox 1)
Homo sapiens, TransmiR v3, ChIP-seq

Level 1: binding at a predicted promoter (209):
hsa-mir-938, hsa-mir-4712, hsa-mir-4714, hsa-mir-3180-5, hsa-mir-548f-3, hsa-mir-3921, hsa-mir-604, hsa-mir-5704, hsa-mir-3137, hsa-mir-12136, hsa-mir-4751, hsa-mir-617, hsa-mir-3180-2, hsa-mir-3665, hsa-mir-5584, hsa-mir-12133, hsa-mir-146b, hsa-mir-4442, hsa-mir-10392, hsa-mir-5708, hsa-mir-34a, hsa-mir-1302-3, hsa-mir-6777, hsa-mir-10397, hsa-mir-4726,
hsa-mir-564, hsa-mir-139, hsa-mir-6788, hsa-mir-8075, hsa-mir-1185-2, hsa-mir-544a, hsa-mir-9986, hsa-mir-26a-2, hsa-mir-3649, hsa-mir-486-1, hsa-mir-4485, hsa-mir-6736, hsa-mir-634, hsa-mir-3913-1, hsa-mir-12127, hsa-mir-885, hsa-mir-3150b, hsa-mir-6501, hsa-mir-3148, hsa-mir-563, hsa-mir-6773, hsa-mir-3908, hsa-mir-7706, hsa-mir-8065, hsa-mir-33b,
hsa-mir-3650, hsa-mir-4734, hsa-mir-6083, hsa-mir-4486, hsa-mir-1255b-2, hsa-mir-487b, hsa-mir-6505, hsa-mir-4677, hsa-mir-1285-2, hsa-mir-6825, hsa-mir-1538, hsa-mir-21, hsa-mir-9903, hsa-mir-6073, hsa-mir-10393, hsa-mir-4678, hsa-mir-3678, hsa-mir-4437, hsa-mir-6854, hsa-mir-4256, hsa-mir-301b, hsa-mir-4731, hsa-mir-1302-2, hsa-mir-6823, hsa-mir-6753,
hsa-mir-3661, hsa-mir-6835, hsa-mir-6770-2, hsa-mir-3153, hsa-mir-582, hsa-mir-12130, hsa-mir-6081, hsa-mir-568, hsa-mir-5188, hsa-mir-4520-2, hsa-mir-4793, hsa-mir-2355, hsa-mir-3180-3, hsa-mir-4659a, hsa-mir-1183, hsa-mir-107, hsa-mir-3178, hsa-mir-6740, hsa-mir-196a-1, hsa-mir-6529, hsa-mir-639, hsa-mir-5703, hsa-mir-4785, hsa-mir-130b, hsa-mir-655,
hsa-mir-7-3, hsa-mir-12132, hsa-mir-1185-1, hsa-mir-425, hsa-mir-10400, hsa-mir-607, hsa-mir-6755, hsa-mir-657, hsa-mir-4323, hsa-mir-24-1, hsa-mir-550a-3, hsa-mir-629, hsa-mir-3913-2, hsa-mir-6871, hsa-mir-548v, hsa-mir-1225, hsa-mir-3126, hsa-mir-10394, hsa-mir-6511a-2, hsa-mir-6080, hsa-mir-381, hsa-mir-10396b, hsa-mir-7845, hsa-mir-1184-1, hsa-mir-889,
hsa-mir-5002, hsa-mir-1301, hsa-mir-539, hsa-mir-6787, hsa-mir-6784, hsa-mir-4716, hsa-mir-3648-2, hsa-mir-4800, hsa-mir-7976, hsa-mir-7705, hsa-mir-4728, hsa-mir-4317, hsa-mir-5093, hsa-mir-1271, hsa-mir-6780b, hsa-mir-6796, hsa-mir-6842, hsa-mir-548n, hsa-mir-3180-1, hsa-mir-3134, hsa-mir-4469, hsa-mir-5696, hsa-mir-548e, hsa-mir-551b, hsa-mir-153-1,
hsa-mir-10396a, hsa-mir-4796, hsa-mir-8078, hsa-mir-12119, hsa-mir-3609, hsa-mir-6859-2, hsa-mir-7-2, hsa-mir-3680-2, hsa-mir-152, hsa-mir-1302-9, hsa-mir-1302-10, hsa-mir-197, hsa-mir-10399, hsa-mir-4754, hsa-mir-4514, hsa-mir-5787, hsa-mir-3180-4, hsa-mir-26a-1, hsa-mir-760, hsa-mir-6131, hsa-mir-1250, hsa-mir-5004, hsa-mir-191, hsa-mir-129-2, hsa-mir-618,
hsa-mir-1843, hsa-mir-3975, hsa-mir-27b, hsa-mir-4737, hsa-mir-6089-1, hsa-mir-3184, hsa-mir-6754, hsa-mir-5189, hsa-mir-4680, hsa-mir-9-3, hsa-mir-1179, hsa-mir-338, hsa-mir-12122, hsa-mir-6744, hsa-mir-9898, hsa-mir-5692c-2, hsa-mir-23b, hsa-mir-335, hsa-mir-4660, hsa-mir-6798, hsa-mir-4757, hsa-mir-4488, hsa-mir-5194, hsa-mir-3155a, hsa-mir-3927,
hsa-mir-608, hsa-mir-1288, hsa-mir-4665, hsa-mir-422a, hsa-mir-7161, hsa-mir-219a-1, hsa-mir-4522, hsa-mir-670, hsa-mir-1234

Level 2: binding at a promoter supported by high-throughput data (428):
hsa-let-7a-1, hsa-let-7d, hsa-let-7f-1, hsa-let-7g, hsa-let-7i, hsa-mir-101-2, hsa-mir-103a-1, hsa-mir-103a-2, hsa-mir-106b, hsa-mir-1180, hsa-mir-1226, hsa-mir-1227, hsa-mir-1233-1, hsa-mir-1233-2, hsa-mir-1236, hsa-mir-1248, hsa-mir-1253, hsa-mir-1254-1, hsa-mir-1266, hsa-mir-1268b, hsa-mir-1273c, hsa-mir-1273d, hsa-mir-1273f, hsa-mir-1273g, hsa-mir-1278,
hsa-mir-128-1, hsa-mir-1281, hsa-mir-1285-1, hsa-mir-1287, hsa-mir-1289-1, hsa-mir-1291, hsa-mir-1292, hsa-mir-1293, hsa-mir-1296, hsa-mir-1302-11, hsa-mir-1302-4, hsa-mir-1303, hsa-mir-1304, hsa-mir-1306, hsa-mir-1307, hsa-mir-1322, hsa-mir-1343, hsa-mir-146a, hsa-mir-147b, hsa-mir-151a, hsa-mir-1539, hsa-mir-15a, hsa-mir-16-1, hsa-mir-17, hsa-mir-1825,
hsa-mir-188, hsa-mir-18a, hsa-mir-1908, hsa-mir-1914, hsa-mir-19a, hsa-mir-19b-1, hsa-mir-20a, hsa-mir-2110, hsa-mir-2116, hsa-mir-2277, hsa-mir-2278, hsa-mir-2467, hsa-mir-25, hsa-mir-2909, hsa-mir-301a, hsa-mir-3064, hsa-mir-30b, hsa-mir-30c-1, hsa-mir-30d, hsa-mir-30e, hsa-mir-3115, hsa-mir-3116-1, hsa-mir-3121, hsa-mir-3128, hsa-mir-3132,
hsa-mir-3133, hsa-mir-3136, hsa-mir-3139, hsa-mir-3140, hsa-mir-3142, hsa-mir-3146, hsa-mir-3150a, hsa-mir-3157, hsa-mir-3162, hsa-mir-3163, hsa-mir-3164, hsa-mir-3173, hsa-mir-3177, hsa-mir-3179-1, hsa-mir-3179-4, hsa-mir-3181, hsa-mir-3189, hsa-mir-3192, hsa-mir-3193, hsa-mir-3198-2, hsa-mir-3199-2, hsa-mir-320a, hsa-mir-324, hsa-mir-33a, hsa-mir-340,
hsa-mir-3605, hsa-mir-3611, hsa-mir-3613, hsa-mir-3614, hsa-mir-3615, hsa-mir-3618, hsa-mir-362, hsa-mir-3646, hsa-mir-3651, hsa-mir-3652, hsa-mir-3653, hsa-mir-3654, hsa-mir-3655, hsa-mir-3657, hsa-mir-3658, hsa-mir-3662, hsa-mir-3677, hsa-mir-3680-1, hsa-mir-3684, hsa-mir-3691, hsa-mir-3692, hsa-mir-375, hsa-mir-378g, hsa-mir-378j, hsa-mir-3909,
hsa-mir-3912, hsa-mir-3916, hsa-mir-3936, hsa-mir-3939, hsa-mir-3941, hsa-mir-3942, hsa-mir-3944, hsa-mir-423, hsa-mir-4263, hsa-mir-4306, hsa-mir-4308, hsa-mir-4315-1, hsa-mir-4315-2, hsa-mir-4320, hsa-mir-4326, hsa-mir-4422, hsa-mir-4434, hsa-mir-4438, hsa-mir-4440, hsa-mir-4441, hsa-mir-4444-1, hsa-mir-4448, hsa-mir-4449, hsa-mir-4453, hsa-mir-4458,
hsa-mir-4459, hsa-mir-4467, hsa-mir-4470, hsa-mir-4498, hsa-mir-4499, hsa-mir-449a, hsa-mir-449b, hsa-mir-449c, hsa-mir-4503, hsa-mir-4504, hsa-mir-4506, hsa-mir-4511, hsa-mir-4512, hsa-mir-4515, hsa-mir-4517, hsa-mir-4519, hsa-mir-4523, hsa-mir-4534, hsa-mir-454, hsa-mir-4633, hsa-mir-4639, hsa-mir-4642, hsa-mir-4644, hsa-mir-4646, hsa-mir-4647,
hsa-mir-4651, hsa-mir-4653, hsa-mir-4654, hsa-mir-4655, hsa-mir-4657, hsa-mir-4663, hsa-mir-4668, hsa-mir-4676, hsa-mir-4685, hsa-mir-4691, hsa-mir-4700, hsa-mir-4706, hsa-mir-4707, hsa-mir-4709, hsa-mir-4720, hsa-mir-4721, hsa-mir-4723, hsa-mir-4727, hsa-mir-4729, hsa-mir-4730, hsa-mir-4738, hsa-mir-4741, hsa-mir-4742, hsa-mir-4744, hsa-mir-4749,
hsa-mir-4755, hsa-mir-4756, hsa-mir-4762, hsa-mir-4765, hsa-mir-4771-2, hsa-mir-4774, hsa-mir-4775, hsa-mir-4777, hsa-mir-4779, hsa-mir-4781, hsa-mir-4782, hsa-mir-4784, hsa-mir-4786, hsa-mir-4795, hsa-mir-4797, hsa-mir-4804, hsa-mir-484, hsa-mir-491, hsa-mir-499a, hsa-mir-5000, hsa-mir-5001, hsa-mir-5006, hsa-mir-5009, hsa-mir-500a, hsa-mir-500b,
hsa-mir-501, hsa-mir-502, hsa-mir-5047, hsa-mir-5089, hsa-mir-5090, hsa-mir-5091, hsa-mir-5094, hsa-mir-5095, hsa-mir-532, hsa-mir-544b, hsa-mir-548a-3, hsa-mir-548ac, hsa-mir-548ar, hsa-mir-548b, hsa-mir-548bb, hsa-mir-548d-1, hsa-mir-548k, hsa-mir-548o-2, hsa-mir-550a-1, hsa-mir-550a-2, hsa-mir-553, hsa-mir-554, hsa-mir-555, hsa-mir-556, hsa-mir-558,
hsa-mir-5581, hsa-mir-5582, hsa-mir-5585, hsa-mir-5588, hsa-mir-559, hsa-mir-562, hsa-mir-567, hsa-mir-5682, hsa-mir-5687, hsa-mir-5688, hsa-mir-5690, hsa-mir-5697, hsa-mir-5706, hsa-mir-576, hsa-mir-578, hsa-mir-579, hsa-mir-580, hsa-mir-581, hsa-mir-586, hsa-mir-588, hsa-mir-589, hsa-mir-590, hsa-mir-591, hsa-mir-593, hsa-mir-597,
hsa-mir-600, hsa-mir-6070, hsa-mir-6079, hsa-mir-609, hsa-mir-611, hsa-mir-6125, hsa-mir-621, hsa-mir-623, hsa-mir-624, hsa-mir-625, hsa-mir-626, hsa-mir-627, hsa-mir-628, hsa-mir-630, hsa-mir-632, hsa-mir-635, hsa-mir-636, hsa-mir-640, hsa-mir-644a, hsa-mir-647, hsa-mir-648, hsa-mir-6506, hsa-mir-6508, hsa-mir-6509, hsa-mir-6511a-1,
hsa-mir-6511b-1, hsa-mir-6511b-2, hsa-mir-6512, hsa-mir-6513, hsa-mir-6514, hsa-mir-6515, hsa-mir-6516, hsa-mir-658, hsa-mir-659, hsa-mir-660, hsa-mir-664a, hsa-mir-664b, hsa-mir-671, hsa-mir-6717, hsa-mir-6728, hsa-mir-6729, hsa-mir-6733, hsa-mir-6734, hsa-mir-6735, hsa-mir-6739, hsa-mir-6741, hsa-mir-6743, hsa-mir-6748, hsa-mir-6749, hsa-mir-6750,
hsa-mir-6751, hsa-mir-6752, hsa-mir-6759, hsa-mir-6761, hsa-mir-6762, hsa-mir-6766, hsa-mir-6767, hsa-mir-6768, hsa-mir-6770-1, hsa-mir-6770-3, hsa-mir-6775, hsa-mir-6776, hsa-mir-6778, hsa-mir-6779, hsa-mir-6780a, hsa-mir-6781, hsa-mir-6783, hsa-mir-6785, hsa-mir-6789, hsa-mir-6797, hsa-mir-6800, hsa-mir-6801, hsa-mir-6802, hsa-mir-6803, hsa-mir-6804,
hsa-mir-6805, hsa-mir-6806, hsa-mir-6807, hsa-mir-6809, hsa-mir-6810, hsa-mir-6812, hsa-mir-6816, hsa-mir-6817, hsa-mir-6818, hsa-mir-6819, hsa-mir-6820, hsa-mir-6824, hsa-mir-6826, hsa-mir-6827, hsa-mir-6830, hsa-mir-6832, hsa-mir-6837, hsa-mir-6838, hsa-mir-6839, hsa-mir-6840, hsa-mir-6843, hsa-mir-6844, hsa-mir-6846, hsa-mir-6848, hsa-mir-6849,
hsa-mir-6850, hsa-mir-6852, hsa-mir-6853, hsa-mir-6855, hsa-mir-6856, hsa-mir-6859-1, hsa-mir-6859-3, hsa-mir-6861, hsa-mir-6862-1, hsa-mir-6862-2, hsa-mir-6864, hsa-mir-6865, hsa-mir-6866, hsa-mir-6868, hsa-mir-6869, hsa-mir-6870, hsa-mir-6874, hsa-mir-6877, hsa-mir-6878, hsa-mir-6879, hsa-mir-6881, hsa-mir-6888, hsa-mir-6890, hsa-mir-6891, hsa-mir-6892,
hsa-mir-7-1, hsa-mir-7106, hsa-mir-7109, hsa-mir-7110, hsa-mir-7111, hsa-mir-7113, hsa-mir-761, hsa-mir-762, hsa-mir-765, hsa-mir-7704, hsa-mir-7851, hsa-mir-8055, hsa-mir-8064, hsa-mir-8077, hsa-mir-8086, hsa-mir-877, hsa-mir-922, hsa-mir-92a-1, hsa-mir-93, hsa-mir-933, hsa-mir-939, hsa-mir-940, hsa-mir-941-1, hsa-mir-941-2, hsa-mir-941-3,
hsa-mir-941-4, hsa-mir-941-5, hsa-mir-943
